# positive regulation of dendritic cell antigen processing and presentation (GO:0002606)

Organism: Homo sapiens
Source: miEAA, GO Annotations indirect mature

microRNAs (33):
- hsa-miR-335-5p
- hsa-miR-6130
- hsa-miR-215-5p
- hsa-miR-320c
- hsa-miR-6853-5p
- hsa-miR-1233-5p
- hsa-miR-320b
- hsa-miR-182-5p
- hsa-miR-1250-3p
- hsa-miR-320a-3p
- hsa-miR-1908-3p
- hsa-miR-6133
- hsa-miR-21-5p
- hsa-miR-4446-5p
- hsa-miR-34a-5p
- hsa-miR-6760-5p
- hsa-miR-6129
- hsa-miR-5006-3p
- hsa-miR-4755-5p
- hsa-miR-192-5p
- hsa-miR-6127
- hsa-miR-339-5p
- hsa-miR-199a-5p
- hsa-miR-1199-3p
- hsa-miR-148b-3p
- hsa-miR-196a-3p
- hsa-miR-10a-5p
- hsa-miR-6873-5p
- hsa-miR-6778-5p
- hsa-miR-122-5p
- hsa-let-7a-5p
- hsa-miR-9-5p
- hsa-miR-4510
